Gene list: Pleomorphic adenoma
Species: Homo sapiens
Database: Enrichr library Jensen DISEASES
Set type: genes associated with a disease
Resource: http://diseases.jensenlab.org/

Genes (17):
MFSD1 CRTC1 KRT7 CHCHD7 PLAGL2 WIF1 TP53 HIC2 CNMD SGTA PLAGL1 MAML2 GFAP PLAG1 KRT14 ERBB2 HMGA2
